Organism: Homo sapiens
Source: Harmonizome dataset DisGeNET Gene-Disease Associations
Set type: disease
Association: gene-disease associations curated from genetic association studies
Measurement: genetic association by data aggregation from genome-wide association and other genetic association studies

Genes (62):
GH1, IFNG, NANS, NR3C2, APP, ACTG2, CRP, HSPA9, PAPOLA, ACOT7, FHL5, NPPC, CST3, CSH1, ACP3, ERCC8, REG3A, ASAP2, FXYD1, ADORA1, REN, REM1, EPO, IL1R2, MRPS30,
SESN2, SP140, CDKL5, TLR2, BCHE, TPO, SERPINA3, ASAP1, CYSLTR2, SLC5A2, TSPAN31, FGF23, CYSLTR1, CSH2, CD14, SERPINF2, ADIPOQ, APLN, IL17A, TNF, ACTG1, MTPAP, NEFL, DECR1, CPAP,
APOE, NPR2, MAP6, POTEM, RETN, IL6, LEP, ACTBL2, AR, TUSC2, DMD, PDAP1

Gene set: Sleep-Disordered Breathing
disease cluster belonging to disease group other (Genetic Association Database)
Link: https://www.disgenet.org/browser/0/1/0/C4551689
